Esrrg
Mus musculus, miEAA, TransmiR Transcription factors precursor

microRNAs (3):
mmu-mir-6236 mmu-mir-499 mmu-mir-208b
